# respiratory chain complex IV assembly

Organism: Sus scrofa
Source: Gene Ontology annotations
Aspect: biological process
Evidence codes: IBA biological aspect of ancestor; IEA electronic annotation; ISS sequence or structural similarity

The aggregation, arrangement and bonding together of a set of components to form respiratory chain complex IV (also known as cytochrome c oxidase), the terminal member of the respiratory chain of the mitochondrion and some aerobic bacteria. Cytochrome c oxidases are multi-subunit enzymes containing from 13 subunits in the mammalian mitochondrial form to 3-4 subunits in the bacterial forms.

Genes annotated directly (6):
- COA6 (cytochrome c oxidase assembly factor 6): involved in, IEA; IBA
- COA7 (cytochrome c oxidase assembly factor 7): involved in, IBA
- COX10 (cytochrome c oxidase assembly factor heme A:farnesyltransferase COX10): involved in, IEA
- COX3 (cytochrome c oxidase subunit III): involved in, ISS; IEA
- SCO1 (synthesis of cytochrome C oxidase 1): involved in, IEA
- SCO2 (synthesis of cytochrome C oxidase 2): involved in, IEA

Further genes annotated to more specific terms (23):
- UQCC6 (ubiquinol-cytochrome c reductase complex assembly factor 6)
- FASTKD3 (FAST kinase domains 3)
- TMEM223 (transmembrane protein 223)
- COX18 (cytochrome c oxidase assembly factor COX18)
- COX11 (cytochrome c oxidase copper chaperone COX11)
- TIMM21 (translocase of inner mitochondrial membrane 21)
- A0A8W4FKA9
- CEP89 (centrosomal protein 89)
- COX19 (cytochrome c oxidase assembly factor COX19)
- COA4 (cytochrome c oxidase assembly factor 4 homolog)
- SMIM20 (small integral membrane protein 20)
- COX17 (cytochrome c oxidase copper chaperone COX17)
- COA3 (cytochrome c oxidase assembly factor 3)
- PET100 (PET100 cytochrome c oxidase chaperone)
- COA8 (cytochrome c oxidase assembly factor 8)
- COX16 (cytochrome c oxidase assembly factor COX16)
- COX20 (cytochrome c oxidase assembly factor COX20)
- STMP1 (short transmembrane mitochondrial protein 1)
- BCS1L (BCS1 homolog, ubiquinol-cytochrome c reductase complex chaperone)
- COX14 (cytochrome c oxidase assembly factor COX14)
- UQCC5
- SURF1 (SURF1 cytochrome c oxidase assembly factor)
- CMC1 (C-X9-C motif containing 1)

Identifier: GO:0008535
Synonyms: cytochrome c oxidase complex assembly
Parent terms: is a cytochrome complex assembly
Child terms with annotated genes: mitochondrial respiratory chain complex IV assembly (26)
